Phenotype: T-bar
Species: Drosophila melanogaster
Database: FlyBase phenotype annotations (phenotypic class, or the anatomical structure affected)

Genes whose perturbation gives this phenotype (4):
- Lrp4 (LDL receptor related protein 4): Lrp4<dalek> (adult stage) PMID:28606304
- Mitofilin (mitofilin): Mitofilin<LL02849> (third instar larval stage) PMID:28904209
- Pect (Phosphoethanolamine cytidylyltransferase): Pect<omb593> (adult stage, progressive, progressive, somatic clone) PMID:30737130
- Prosap (prosap): Prosap<8k> (adult stage) PMID:29074576
